Organism: Homo sapiens
Source: Enrichr library lncHUB lncRNA Co-Expression
Set type: genes whose expression correlates most with the named gene across public RNA-seq samples
Resource: https://amp.pharm.mssm.edu/lnchub/

Genes (100):
PGM5 ASB2 ALDH1B1 FBXL22 PLN PDLIM3 CALD1 CFL2 ACTA2 CPED1 HSPB6 C8orf88 GPR21 SYNPO2 POPDC2 CNN1 FLNA SYNM AOC3 PTGES3L ILK MYOCD SORBS1 KCNMA1 JPH2
SMTN MYH11 LSM11 PCSK7 BAG2 TPM1 SVIL RAP1A PDLIM7 MSRB3 TSPAN2 ACTN1 VCL CASQ2 SH3BGR FOXN3 ACTG2 POPDC1 SYNC TGFB1I1 PALLD DMD ITGA7 SLMAP FYCO1
TNS1 LPP MAP3K20 IRAG1 ARHGAP10 PARVA NDE1 CACNA1C MYL9 PPP1R14A CDC42EP3 NIBAN1 FILIP1L SGCA PPP1R12B FERMT2 DIXDC1 DACT3 KANK2 DMPK DSTN GIPC3 RASSF3 EML1 GJC1
PPP1R12A EOGT HMCN2 ITGA8 RAB23 RAB9B MRGPRF MYLK SPEG FILIP1 DES ITGB1BP2 FHL3 TACR2 TAGLN PRKG1 FLNC RASL12 NEXN CSRP1 TPM2 HSPB7 LMOD1 KCNMB1 SEC23A

Gene list: LINC00702
